Gene set: HP_UNUSUAL_FUNGAL_INFECTION
Species: Homo sapiens
Database: MSigDB 2026.2.Hs, Human Phenotype Ontology
Description: Unusual fungal infection. An unusual fungal infection that is regarded as a sign of a pathological susceptibility to infection by a fungal agent. []
Exact source: HP:0020100

Members (128):
- ADA (adenosine deaminase)
- AIRE (autoimmune regulator)
- AK2 (adenylate kinase 2)
- ALDH3A2 (aldehyde dehydrogenase 3 family member A2)
- AMOTL1 (angiomotin like 1)
- AP3B1 (adaptor related protein complex 3 subunit beta 1)
- ARPC5 (actin related protein 2/3 complex subunit 5)
- ATR (ATR checkpoint kinase)
- ATRX (ATRX chromatin remodeler)
- BRAF (B-Raf proto-oncogene, serine/threonine kinase)
- BTD (biotinidase)
- C1QB (complement C1q B chain)
- CARD11 (caspase recruitment domain family member 11)
- CARD9 (caspase recruitment domain family member 9)
- CARMIL2 (capping protein regulator and myosin 1 linker 2)
- CD247 (CD247 molecule)
- CD3D (CD3 delta subunit of T-cell receptor complex)
- CD3E (CD3 epsilon subunit of T-cell receptor complex)
- CD3G (CD3 gamma subunit of T-cell receptor complex)
- CD40LG (CD40 ligand)
- CDH23 (cadherin related 23)
- CEACAM3 (CEA cell adhesion molecule 3)
- CEACAM6 (CEA cell adhesion molecule 6)
- CFTR (CF transmembrane conductance regulator)
- CIITA (class II major histocompatibility complex transactivator)
- CLCA4 (chloride channel accessory 4)
- CLEC7A (C-type lectin domain containing 7A)
- COPZ1 (coat protein complex I subunit zeta 1)
- CORO1A (coronin 1A)
- CTLA4 (cytotoxic T-lymphocyte associated protein 4)
- CYBA (cytochrome b-245 alpha chain)
- CYBB (cytochrome b-245 beta chain)
- CYBC1 (cytochrome b-245 chaperone 1)
- DCLRE1C (DNA cross-link repair 1C)
- DCTN4 (dynactin subunit 4)
- DEF6 (DEF6 guanine nucleotide exchange factor)
- DOCK2 (dedicator of cytokinesis 2)
- DOCK8 (dedicator of cytokinesis 8)
- EDNRA (endothelin receptor type A)
- EPG5 (ectopic P-granules 5 autophagy tethering factor)
- FLT3LG (fms related receptor tyrosine kinase 3 ligand)
- FOXN1 (forkhead box N1)
- GATA2 (GATA binding protein 2)
- GCLC (glutamate-cysteine ligase catalytic subunit)
- GJB2 (gap junction protein beta 2)
- GJB6 (gap junction protein beta 6)
- GSTM3 (glutathione S-transferase mu 3)
- HFE (homeostatic iron regulator)
- HMOX1 (heme oxygenase 1)
- HPGD (15-hydroxyprostaglandin dehydrogenase)
- IKBKB (inhibitor of nuclear factor kappa B kinase subunit beta)
- IKBKG (inhibitor of nuclear factor kappa B kinase regulatory subunit gamma)
- IKZF1 (IKAROS family zinc finger 1)
- IKZF2 (IKAROS family zinc finger 2)
- IL12A (interleukin 12A)
- IL12RB1 (interleukin 12 receptor subunit beta 1)
- IL17F (interleukin 17F)
- IL17RA (interleukin 17 receptor A)
- IL17RC (interleukin 17 receptor C)
- IL21R (interleukin 21 receptor)
- IL2RA (interleukin 2 receptor subunit alpha)
- IL2RG (interleukin 2 receptor subunit gamma)
- IL6ST (interleukin 6 cytokine family signal transducer)
- IL7 (interleukin 7)
- IL7R (interleukin 7 receptor)
- IRF1 (interferon regulatory factor 1)
- IRF4 (interferon regulatory factor 4)
- IRF5 (interferon regulatory factor 5)
- ITGAV (integrin subunit alpha V)
- ITGB2 (integrin subunit beta 2)
- ITPR3 (inositol 1,4,5-trisphosphate receptor type 3)
- JAK3 (Janus kinase 3)
- KCNN4 (potassium calcium-activated channel subfamily N member 4)
- KNSTRN (kinetochore localized astrin (SPAG5) binding protein)
- KRT1 (keratin 1)
- LCK (LCK proto-oncogene, Src family tyrosine kinase)
- MAN2B2 (mannosidase alpha class 2B member 2)
- MAP3K14 (mitogen-activated protein kinase kinase kinase 14)
- MIF (macrophage migration inhibitory factor)
- MMEL1 (membrane metalloendopeptidase like 1)
- MVK (mevalonate kinase)
- NCF1 (neutrophil cytosolic factor 1)
- NCF2 (neutrophil cytosolic factor 2)
- NFKB2 (nuclear factor kappa B subunit 2)
- NFKBIA (NFKB inhibitor alpha)
- NR3C1 (nuclear receptor subfamily 3 group C member 1)
- PDCD1 (programmed cell death 1)
- PGM3 (phosphoglucomutase 3)
- PIK3CD (phosphatidylinositol-4,5-bisphosphate 3-kinase catalytic subunit delta)
- PIK3R1 (phosphoinositide-3-kinase regulatory subunit 1)
- PLCG2 (phospholipase C gamma 2)
- POU2AF1 (POU class 2 homeobox associating factor 1)
- RAG1 (recombination activating 1)
- RAG2 (recombination activating 2)
- RFX5 (regulatory factor X5)
- RFXANK (regulatory factor X associated ankyrin containing protein)
- RFXAP (regulatory factor X associated protein)
- RNF31 (ring finger protein 31)
- RORC (RAR related orphan receptor C)
- SDR9C7 (short chain dehydrogenase/reductase family 9C member 7)
- SERPINA1 (serpin family A member 1)
- SLC11A1 (solute carrier family 11 member 1)
- SLC26A9 (solute carrier family 26 member 9)
- SLC39A4 (solute carrier family 39 member 4)
- SLC6A14 (solute carrier family 6 member 14)
- SLC9A3 (solute carrier family 9 member A3)
- SP110 (SP110 nuclear body protein)
- SPIB (Spi-B transcription factor)
- SREBF1 (sterol regulatory element binding transcription factor 1)
- STAT1 (signal transducer and activator of transcription 1)
- STAT3 (signal transducer and activator of transcription 3)
- STK4 (serine/threonine kinase 4)
- STX1A (syntaxin 1A)
- TFRC (transferrin receptor)
- TGFB1 (transforming growth factor beta 1)
- TLR8 (toll like receptor 8)
- TNFSF15 (TNF superfamily member 15)
- TNPO3 (transportin 3)
- TP53 (tumor protein p53)
- TRAC (T cell receptor alpha constant)
- TRAF3IP2 (TRAF3 interacting protein 2)
- TYK2 (tyrosine kinase 2)
- USP48 (ubiquitin specific peptidase 48)
- USP8 (ubiquitin specific peptidase 8)
- WDR1 (WD repeat domain 1)
- ZAP70 (zeta chain of T cell receptor associated protein kinase 70)
- ZBTB24 (zinc finger and BTB domain containing 24)
- ZNF341 (zinc finger protein 341)
